Disease: orchitis
Species: Saccharomyces cerevisiae S288C
Database: Alliance of Genome Resources disease annotations
Description: Inflammation of a TESTIS. It has many features of EPIDIDYMITIS, such as swollen SCROTUM; PAIN; PYURIA; and FEVER. It is usually related to infections in the URINARY TRACT, which likely spread to the EPIDIDYMIS and then the TESTIS through either the VAS DEFERENS or the lymphatics of the SPERMATIC CORD.
Identifier: DOID:2518
Synonyms: inflammation of testis; Orchitides; orchititis
Parent terms: is a testicular disease
Evidence codes: IEA electronic annotation

Associated genes (1):
- HSP60 (chaperone ATPase HSP60): implicated via orthology, IEA based on Hspd1 (Rno)
